# CTCF_fibroblast of the aortic adventitia_hg19_2

Organism: Homo sapiens
Source: Harmonizome dataset ENCODE Transcription Factor Binding Site Profiles
Set type: transcription factor binding site profile
Association: gene-transcription factor binding site profile associations by binding of transcription factor near transcription start site of gene in cell line
Measurement: transcription factor DNA-binding by ChIP-seq

Genes (2164):
COL13A1, C2orf68, AFP, ACTMAP, ABCA1, DCXR, COL9A2, CNRIP1, DAB2, ENOSF1, ADAP1, CNKSR2, C1QTNF1, DTWD1, ATAD3A, CPSF4, APP, ANAPC16, DHX34, COPS4, CNIH4, CARINH, DEFB132, FA2H, ANKRD36,
CCR10, CSF1R, ADAMTS2, ATP6V1G2, ALDH5A1, EIF3I, CENATAC, AZGP1P1, DPH1, E2F5, ESRRA, C6orf89, ADAM9, CYB5R4, COMMD8, DDX1, AP3S1, CCNA2, ADGRB3, ARMH4, CES4A, CABLES2, ATP11C, ATP6V1B2, CCDC38,
CORO2A, ARMCX5, DUSP23, CRY2, BFSP1, CSMD3, DIRAS3, TMEM267, ATP5MC2, ALG6, CCNK, EIF4G3, ALCAM, CD200, CXADR, E2F1, EPM2AIP1, CPS1-IT1, TEDC1, CYB5D1, CENPH, ATF4, C1QL1, CCPG1, DEPDC4,
MUCL3, DTL, CDKN2AIP, ATP5PF, ALG5, EXOC8, MAIP1, BPTF, COG3, ODAD3, CUTA, CREB3, ADAMTS3, EGLN2, ADRA2A, DESI2, ATF5, CTPS2, CCDC8, MIDEAS, ARSA, ALG3, ATF2, CMTM8, CCDC66,
CFAP20, ATG4C, ELL, ATP8B3, BHMT, ARHGEF18, CPNE4, DIRC3, ALG9, PALM2AKAP2, CYP2U1, ATP6V1A, CXXC5, B9D1, ADAM19, IFT38, CUL5, MIR646HG, AP1AR, BKGD, EZH1, ADCY4, BCAR3, CCER1, EFHD1,
B4GALNT1, ADAMTSL5, CHUK, DCAF13, APOE, ETV6, CTIF, BRD7, ENO1-AS1, CDC14A, CLTA, AIPL1, DAB1, AXIN1, CDC27, BLOC1S5-TXNDC5, AKR1B1, CFAP68, CRYZ, RIGI, C1orf50, COL27A1, CENPV, AZIN1, BAK1,
ABCA17P, CLIC6, B3GNT9, CXCR4, CDH13, ANKLE2, ENTPD7, CFAP126, ANKRD52, CAPG, DGAT2, CCNF, ARIH1, DIAPH2, CACNA2D1, EGR3, ATP11A, ABHD6, DDIT4, C9orf163, CACNG7, ATXN1, ARVCF, ADRM1, CDC34,
BMP6, DYNLL1, ATXN3, PEX39, CARD8, ARC, EPHB4, AQR, BTN2A3P, ARF5, ERVK13-1, DDX52, ALDH1L2, C1orf56, CYB5A, CHST7, WHRN, CNTNAP5, ANKRD30BL, DBR1, DHRS12, CEP57, DDAH2, ACTR1A, CYB561,
EEF1D, B4GALT6, BAZ2A, DLEC1, ALKBH8, CTNNA1, CTSA, ATXN7L2, APBB1, PHETA2, CMSS1, ODAD1, CAAP1, AOX1, CDH23, DNM1, A4GALT, AMDHD2, CMPK1, ASPHD1, CLEC11A, ATL1, CMPK2, CCNT2, BASP1,
DIO3, ECHDC2, BTN2A2, BCL2L11, CDYL2, CCDC102A, ATMIN, ADAM32, VSIR, C16orf95, CEMP1, CHKB-CPT1B, CHPT1, CDK10, C21orf91, ZFTA, ARHGEF26, ETS2, CBX2, ARHGAP19-SLIT1, CCDC159, CCL27, CRISPLD1, DROSHA, DBP,
COX11, CCDC92, CADM2, AIP, CLASRP, CLN3, DCLRE1C, ANXA2P2, BANP, ATG16L2, ARPC5, CENPN, XTBD1, CREBBP, CCR1, ANTXR1, SNHG32, ADGRB2, COX6C, CDC42BPG, CDCA8, CDKN3, DACT3, AAA1, CAMK4,
CCN1, EDAR, BDP1, B3GLCT, ARHGAP26, CDAN1, CFAP58, ELFN2, DCTN6, EML6, BBIP1, CIMIP2C, CNOT11, ATP6AP2, ANKRD34A, BEND3, BHLHA9, ATP9A, CHST12, CLIP3, ARHGEF17, DNPEP, EHD1, CBFB, CD58,
CEBPE, ARMCX5-GPRASP2, ASCC1, CMAHP, CELF2, CAP1, FAM241A, CDKN2A-AS1, COPS8, COPS7B, CPT1B, CNEP1R1, ACOT13, ARHGAP5, CCDC63, EID2B, CDS1, BAIAP2L1, DGKD, CDC42, DCLK1, FAF1, C1orf54, CREB5, ANGPTL4,
EXOC7, C3orf18, ABCD2, ATP6V0D1, DNM2, F10, ASF1A, CRY1, ANP32B, AMMECR1L, CCDC40, MYG1, AGTRAP, DLX1, ARHGAP40, ELOVL7, CD164, CGB2, ESCO1, ADPRH, MACIR, ELOVL1, DMTN, CEP85, CDK9,
AKT1, DCAF5, CLDN11, CMC2, CXCL3, ARK2N, DET1, DUSP12, DUSP16, BBS4, AATF, AK9, BCKDHB, CCDC88A, CEACAM3, BTC, C1S, MTNAP1, ADSL, CYTH1, ESS2, ATP11B, DPP9, ATP8B2, CCDC28B,
ACSS2, DDX6, DNMT3B, BAG5, BACE1, ARPC4, CD160, APOL2, CABCOCO1, CCNDBP1, COPRS, NOCT, CPNE5, APOBEC1, CUTC, STMP1, ATF3, ARID5A, CFAP95, ALG10B, BTN3A1, BARD1, CBLN2, EIF2B4, CAMTA1,
AHCY, ATXN7L1, ARMC6, CNGA3, BRMS1L, ETFDH, EFCAB11, ESPN, CYP27B1, API5, DPH6, FMC1, ASNSD1, DHRS4, EIF5A2, BRF2, CPEB4, DDHD1, CMTM2, EIF5A, ANKRD19P, DOCK6, CCDC134, LTAP1, CLIC4,
CCN2, AQP7, DKK1, ARMC10, CFAP52, CLMP, CAND1, C2CD3, EYA3, ACTL6A, EIF2AK3, CHD3, DDX41, EIF1B, EIF3D, CRBN, CIPC, EHD3, ARFGAP1, CXorf66, B4GALT4, CLGN, COQ10B, CDH6, COL1A2,
CORO7, CRNDE, CISH, BCAT1, C9orf72, EDIL3, BRMS1, CAMKK2, CFAP69, CERK, CCDC39, CHEK1, CPNE8, BLID, CCDC148, CSRP1, DSN1, AADAT, EIF4ENIF1, ACVR1C, EDN1, CYTH3, CD83, C22orf46P, ABTB2,
F5, DECR2, DNMBP, APBB2, ELL2, ABCE1, CSK, CDC42EP4, CXCL2, UTP25, CDR2L, CYTH4, CCDC47, ARMH1, EIF4E2, CCDC82, C19orf73, BIRC2, CYP1B1, EMB, ENTPD4, DDB1, COX7A2L, CSPP1, CHCHD10,
C2orf81, ANKRD10, CRYBA2, CD44, REX1BD, ACVR2A, ANKRD46, DIS3, CPT1C, EPC1, DDX23, BBS5, ANKRD13B, EMSY, CCNL1, CDK17, ANXA2R, DPYSL3, ACADVL, DCLRE1A, ALG1L1P, CASP6, ATP5ME, BZW1, CPNE3,
B3GNT8, DUSP10, CAV1, ETV1, CKLF, BNIP2, C12orf56, ALMS1, CEBPA, CSF3, CD38, ADAMTS5, ADAMTS14, ABCC5, EAF1, EVA1C, ESR2, ANXA4, FABP5, ADAMTS6, DLEU1, BNIP1, AMFR, CNTROB, CNOT10,
CSDE1, CASP7, DZIP3, ELF3, ZNF22-AS1, EML3, CAPN15, ELMO1, FAM194C, ATXN7L3B, COA8, ATG16L1, CBLC, CAMK1D, EPHX1, CDCA4, CIDEB, CTNNBL1, DHX29, AP3B1, CIB1, LINC02210, BTBD18, CHMP6, ALG11,
CSF1, ANAPC7, BCL2, ENKD1, NCBP3, ADCK1, CNPY1, ARSI, BMPER, INAVA, ECE2, SAXO5, ARID5B, BAZ1B, CDK2AP1, CACNA1S, DEPTOR, CCNB2, ACTR8, BATF3, ASAP3, BTD, FADS2, BRCA1, LINC03040,
C1orf220, AGFG1, ARHGEF12, DHX35, CLCN3, ATG2A, CRABP2, COL14A1, AGAP11, ELP2, EXOC4, BIRC7, AEBP1, VCF1, CCDC86, AMIGO2, ABHD4, ANKRD18B, DOC2GP, CAPN7, ADAMTSL4, CEBPB, BDH2, CLMB, BAG3,
DCLK3, CFAP276, CDC26, C11orf58, EPHA6, CNTNAP3B, ADAMTS9-AS2, DUSP11, ARL2, BCAP31, CBY3, UQCC6, CDADC1, ABCB10, KNL1, ADAM17, AIFM2, ABCA15P, DOCK4, CAPN1, CLDN23, ARID1B, DEMA1, ABCB7, CYTL1,
CD2AP, DDX5, DPY19L2P3, C20orf203, ARHGDIA, ANGEL1, ALDH3B1, ANAPC10, CEP152, C1QL3, CDC73, VPS35L, EPHB3, CPNE2, CBLL1, AGA, APOB, ESPL1, CT45A1, BORCS6, AP1G2, BOLL, CCDC117, EOGT, F11R,
ACOT2, ACRV1, PRMT2IP, ARL2-SNX15, ABTB3, AKR1C2, BTG3, EI24, ADAMTS12, CASP10, BIK, CRB2, ARHGAP42, ACBD6, EFR3B, ASB3, CASP9, CENPS-CORT, DHX15, C4orf33, C9orf50, CYP46A1, CES3, CTDSPL2, CCDC80,
ADRB3, ADM, EIF5, FABP6, CDKN2B, CCDC97, DUSP28, CFAP77, CA14, CREBRF, DLG3, CGB1, CRELD1, FAAP100, CHCHD6, CCNP, CD209, ANKRD42, DZIP1L, C1orf115, EFCAB7, BACC1, ANKRD13C, C1orf174, EXD1,
F2RL1, EXD3, S1PR3, C3orf80, CEP135, DPH3, EGR2, DOP1A, DHX33, ATOH8, ESRP1, YJU2, BRINP3, ALDH1A2, BIRC3, CRACR2A, CDC7, DNAAF3, ELAVL3, BYSL, DDX11, C17orf75, AJAP1, EMP2, E2F2,
C1QL4, ARID4B, CSE1L, DEF6, POPDC1, AARSD1, ACSL3, ANKRD17, CLUHP3, CAMK2D, EEF2K, CENPA, CCDC163, ETF1, EAF2, EIF2B5, C2CD4A, EXOSC6, AGTPBP1, BOD1L1, CLCF1, CNTNAP4, COCH, DENR, EEF1A2,
APAF1, CRAT, ARRDC3, APLP2, F2R, ADAMTS7, ARL6IP1, DRD1, DPP3, DALRD3, ADIRF, CIMIP6, ANGPT2, RBIS, EIF3F, CNNM2, CCDC9B, DCUN1D4, CBS, CD6, ABCC10, COL16A1, CCDC150, DTD1, CAD,
BMP2K, CREG2, EPHB2, ABI3BP, AVPR1A, LINC02913, BANK1, ACOT7, TRMO, ARHGAP5-AS1, FAM124A, FAF2, AMZ1, CHMP2A, GOLM2, DLL3, CRYBG1, CCDC184, COLCA1, ADCYAP1, ARL15, COL20A1, COPS5, ENTPD6, DRD3,
BLOC1S2, CCDC127, BMF, ATP8A1, ERC1, CLEC16A, DNASE1, ALG13, DYNLL2, CFLAR-AS1, CNTFR, ALS2, CD151, AKR1A1, AREL1, CSNK1A1, CLU, C1R, DNAAF2, DMAC2, AKR1B15, DIP2A, ABCC4, CDV3, COLEC11,
CATSPERD, C1orf21, ATF7IP, EFNB2, CCS, CKB, CDC20, ARHGEF40, ELOVL3, DDIAS, ATAD2, DOCK5, C8orf48, AQP10, DUSP13B, C20orf96, DYSF, C1orf122, BAMBI, EPPIN-WFDC6, BTBD7, ASAH1, CA9, UQCC4, CPNE7,
CUEDC2, AMN1, EWSAT1, DYRK2, CHRNA7, CWF19L2, ANKRD36B, CDC42BPB, CCT7, SGF29, CIART, EGR1, TMEM121B, ENOPH1, BTG2, ADPGK, CUL7, CTSO, CREM, DAZAP2, ACOT11, EIF3J, CCDC149, COIL, DPYSL5,
DIPK2A, CRADD, C16orf86, HYCC1, AP3M2, CXCL10, BHLHE41, CNNM3, AMDHD1, CDK3, ATP5F1E, APBA1, COPZ2, ABT1, CRK, ASIP, ERI2, ANP32E, C12orf42, CDK13, DCTD, CDKN2C, CTRL, EXOSC1, ABHD8,
ALK, COPA, DEDD2, COX14, B3GALNT2, CEP57L1, ACP2, ACYP2, APOA2, CD55, C1QBP, ELF4, BBS12, BECN1, BBS1, AFTPH, ARIH2OS, B3GAT2, EML5, DSEL, DCPH1, BICDL2, ACAA1, ABCA2, CNIH1,
C19orf44, AGBL5, ANKRD13D, ANAPC2, DGAT1, EME2, ALG2, DLX3, ADSS1, ADAMTS10, C19orf12, CPED1, ASB8, AHSA1, CHRNA3, C17orf58, EP300, ARF4, ABHD3, PABIR1, ATP13A1, ATP6V0B, ALDH16A1, ALKBH2, DNAJC22,
BLNK, ANXA7, CTDSPL, EXOG, ANKRD18DP, EXOSC4, CFL1, CTNND1, ARL4A, AFMID, CCNL2, D2HGDH, E2F3, COL6A2, DAAM1, BTRC, DPP8, EGFEM1P, AP2A2, CORO7-PAM16, DPAGT1, CFAP299, CSRNP3, EAPP, BLOC1S3,
DNAJB2, INTS15, ALDH6A1, CLEC12B, ADRA1D, CHEK2, CCNI2, ABHD14A-ACY1, APOA5, CFAP418, BTG1, DEK, DNAJC16, DCC, ACAD8, COX8A, C1GALT1, CETN4P, EDEM2, DNAAF1, BNC2, DECR1, DYRK3, CRYM, AMER1,
ERLEC1, ATOX1, DHRS11, CIRSR, DHRS13, CFL1P1, SLF1, ARMCX6, CALM2, BPIFA2, ABHD15, EHBP1L1, BRPF3, CYS1, COMMD5, C14orf119, CCNYL1, EXOSC3, COBLL1, DHRS7, DDX3X, CCDC6, ARHGAP4, ADRA1B, CFAP157,
C12orf57, ACAP3, B3GAT3, EPRS1, BCL7C, ALKBH4, CYSTM1, CDK20, AQP11, AIG1, CDC42BPA, ELN, BICD2, ANLN, CCZ1, BCL2L13, CARM1, CRYBB2P1, LINC02716, ADAM33, ELMO2, CLNS1A, CPZ, CCL7, B3GNT7,
ENO1, DMAP1, TMEM266, ADAMTS19, ELK4, ACTR1B, CCDC18, CRLF3, CDK8, ACBD3, BBS9, ATP6V0E2, CEP95, SLIRP-OT1, BICDL3P, DMAC2L, KICS2, CRIPT, ARPC4-TTLL3, AXDND1, EIF1AD, ANKRD20A5P, CHP1, DNAH7, ARHGAP29,
CYC1, CDKN1C, ABHD17C, ADRA2B, ADAMTS9, BOLA3-DT, ASAP1, DDOST, EIF2B2, ARID1A, CADPS2, SMIM29, CDC42EP3, DAPK3, CCDC110, CACNB3, ATG7, EIF2D, COG2, ATOH7, DENND2C, CCNT1, AAK1, DOCK9, ACSM1,
AP4B1, C7orf57, EARS2, ARSK, DCP1B, CENPP, CHCHD5, APLF, ERAP1, CNOT4, BRD8, BIVM, ACHE, CHAF1A, EIF4H, AASS, CBR4, ARFIP1, CTHRC1, CHSY1, EFNB1, CCNO, CARD6, ACAT2, EFNA5,
DGCR6, DHCR24, AGRN, CENPS, DEFB121, AAMP, DENND1A, ETFB, BRPF1, CLOCK, VPS50, CCDC28A, ABR, DHRS3, ABCD4, ABCB8, CD300LG, CC2D2B, CCDC144NL, ADAMTS1, CBX6, SPACDR, ACTL8, CIB2, ANGPTL2,
ALKBH1, EPC2, ALG10, CLDN2, FAM241B, DFFB, BCAS4, CCNB1IP1, EID2, FAM107B, ATG13, ATP10D, CTBS, CETN3, DEPDC1B, CYREN, CALHM2, CTR9, ACTR6, DNAJC17, EPDR1, AKAP1, CEBPD, CCDC144CP, APOBEC3C,
CISD3, CARS2, ARHGAP12, DNAH10, CCDC59, CCL1, EXOC5, CYP2A6, EPCIP-AS1, DNAJB9, CCDC88C, CTNNA3, BCO2, CFAP73, ARFGAP2, DGCR5, ACBD5, ADCK5, COTL1, APBA3, DVL1, DNER, EXT1, COL8A1, ESR1,
C5orf63, CXCL12, COMMD2, ANG, ANKRD22, BACE2, DENND1C, ERLIN1, CTF1, CLXN, C8orf58, EFCAB10, CFAP97D1, ESAM, CXCL17, CHSY3, CYP20A1, CALB2, DDX27, FAM120AOS, DYNC1LI1, ARL8B, CDC14B, CCDC85B, BLOC1S1,
ATP6V1G1, CDC42SE1, DNPH1, CELSR3, ERMP1, COL6A4P1, CHMP4A, EVI5L, ANKLE1, CFAP61, C2CD5, ANKRD11, ANKIB1, NAXD, ACTB, CCDC71L, POPDC1-AS1, CNNM4, ERO1A, CDO1, BAP1, CEP104, VCF2, CPE, ATRN,
DNAJA2, ADAMTS17, ACY1, ENDOG, CDC25B, CXorf58, CDC40, C11orf24, COL5A2, ATP2B4, AKAP10, ALS2CL, LINC02872, CLIP4, CARNMT1, DNAI7, EEF2, DEF8, B3GALT4, DCAF17, CADM1, CDKN2A, ESD, CACNA1C, EPHX3,
BCR, MTRES1, CHST2, COQ6, DARS2, ANKS6, CAPN10, ABCB6, CA11, ATE1, DOK2, BDKRB1, DHX9, DDX20, DHX8, DNMT3A, ARL3, ATXN1L, CILP, CD2BP2, C6orf62, ARHGEF26-AS1, CHKB, ARV1, E4F1,
CTTNBP2NL, ADPRM, BCL2L12, ALDH7A1, APEX2, APRT, ACTL10, FYB2, FIRRM, ARPC3, BCL2L1, ACKR3, BICDL1, APOBEC3B, ANKMY1, CDH22, AQP6, VMA22, EIF4E, ANXA11, CASP3, DDR2, CD14, COQ10A, ADPRS,
ASB6, ERLIN2, CT62, CSRP2, CYP4V2, BLOC1S4, CCR7, ATPAF2, DHRS4-AS1, CIZ1, ANAPC1, CTTNBP2, ADD2, AMIGO3, CLDN6, PGCKA1, MICOS13, ATP6V0CP3, ENDOD1, DBNDD1, AURKAIP1, COL4A2, DDX18, EPB41L2, COPZ1,
CFAP119, ADAM30, POLR1G, C1orf52, ACBD4, CKAP2, ELP3, AFF1, EXT2, ELMOD1, CYBRD1, AGPS, ERCC6L2, CTSL, C19orf25, ETV7, ALOXE3, ATP6V1F, DIRAS1, ARRB2, ATP2A2, ADO, CASKIN1, ATG101, CPOX,
LINC02875, CAMTA2, BAG2, CDH24, C5orf22, AJM1, CEP350, ANO6, CIRBP-AS1, AGAP1, APOM, IL40, ELOF1, BMPR1A, CT45A6, CERS1, BLOC1S6, ATG12, AHCTF1, CDH4, AZI2, CNOT6L, DNAJC10, ALKBH3, DPH7,
ADAMTS15, CERCAM, CEP70, AGBL3, ERN1, DISP2, STUM, APMAP, EOMES, CACYBP, CFAP184, CCDC175, ART1, AAAS, ANKH, DONSON, DYNC1I2, DPY19L1, DGKE, EFNA4, CALR3, POU2AF3, CPSF3, ANGPTL1, CALCB,
DHFR, ENG, CENPO, CHD9, CEACAM5, ACER2, ANKRD31, ANKRD20A4P, COL23A1, CENPB, AP3M1, ASF1B, CCDC107, DCAF15, AKR7A2P1, CCDC142, ATAD1, BCL6B, ENPP1, ADISSP, CPEB2, CENPC, CLSPN, DAB2IP, TLE5,
DGKA, F13B, EHD2, CTCF, CASP8, BTBD17, ARAP1, CITED2, ANXA6, ARAF, ESYT2, CDH2, ATP5MC3, DAPK2, ESM1, ATXN7L3, ECI1, CA13, CTPS1, ASAP1-IT1, BAZ1A, CAPZA2, DPF3, EPB41L4A, CPSF1,
ARHGEF16, CTBP2, CEP76, EPN3, EXTL3, AARS2, CELF1, CCDC171, APOLD1, DKC1, C1QC, ARL5A, CALR, CCNE2, CHRNE, DNAAF9, DDX47, CMKLR1, EMILIN1, ACAT1, CDKL4, TSPOAP1, CCNG1, RMC1, CLPX,
ACBD7, ADORA2B, CRKL, ACADSB, ADAP2, CCDC42, ACTN1, DYNC2H1, CFAP410, EMID1, EPHA7, BLM, CCDC144BP, HDHD5, DEFB123, CCT3, CEACAM1, CREB3L4, DDAH1, ADNP, CASP2, ANO3, ATP6V0E1, ACSL1, ERP27,
APOO, COPG2, CATSPERT, DKK2, BBS2, DNAJB8-AS1, ATM, CENPF, ANKRD35, BCAS2, CYP26C1, CD80, ABLIM3, CBX3, ADGRA3, CHCHD4, AAMDC, AADACL4, ODR4, CD320, CAB39, DIRAS2, EIF3G, ADAM12, AKAP8L,
ARMC12, CD274, DRC2, EGFR, DGKH, ANKRD39, ACCS, ECSIT, CCND1, DPEP3, ARF6, PJVK, ADK, B3GNT2, DDX55, ATP6V0A1, EPB41L4A-AS1, EPN1, ARRB1, CGRRF1, EMC9, DHTKD1, ATP7B, C1orf35, DLG4,
BPGM, ANKRD45, EYA1, RAB5IF, KCNJ5-AS1, AP4E1, DDX21, GRK2, ARHGAP20, CRCP, APOA1, EHD4, DHODH, CCZ1B, FAAP20, ARSJ, ABHD14A, ANKRD50, FIMP1, CA2, ALG8, ARL2BP, ARL13B, EPHA1, ERBIN,
DACT1, CAPRIN2, EVC, C3orf49, CEBPG, CUL4A, COPS2, CREB3L1, CNN3, BCRP2, DUSP3, CRIP3, DAGLB, AZIN2, ARHGAP11A, BRI3BP, COQ2, CBLB, DDX42, BCL11A, C10orf90, CYB5R3, EIF5B, B2M, C8G,
CMIP, EML1, BEX5, BOD1, ABHD14B, BLOC1S1-RDH5, EPO, ATP1A1, ATG3, CTXN1, BLOC1S5, FAM111A, ABCA3, CEACAM6, COX6A1, DDX60, ALOX12P2, CHMP5, AP5S1, CEP162, BAHD1, DMXL2, CHST13, DDX46, CDC42SE2,
ABCA8, DAGLA, EFCAB13, DCTPP1, ELL3, CACHD1, APPL2, DLX2, DIP2B, CAPN5, CD276, CKS1B, CLSTN1, CD8A, RTL10, CDC123, ANKRD37, ACOX1, CD22, DEXI, ANKAR, DDX39A, CELSR1, NKAPD1, BCAP29,
BDNF, AANAT, CNKSR3, BEND6, CNTNAP1, RRM2, CSNK2A2, ELOVL2, LINC01621, CTC1, CUX1, ETV4, CATSPERG, ANKRD16, CFAP206, C17orf100, DCAF6, DLK2, COLEC12, EIF4A1, DYNC1LI2, CHMP1B, DAZAP1, TRAPPC14, C3orf52,
HROB, ALG12, BIN1, C4orf46, ARL6IP6, C15orf40, BRWD3, COL26A1, ATP5PO, EPOR, AK3, EEA1, CAPSL, CCDC85C, COL22A1, CDC37L1, ASIC1, CDH11, CXCL11, DENND3, ESYT1, DAAM2, CLPB, ADAM11, DUS4L,
DRC12, DLL4, CASKIN2, BICD1, CDCA3, ELOVL4, CCT2, BOLA3, DNAJB14, AIF1L, CREB3L2, COMTD1, ERICH6, C11orf16, DEAF1, ELOVL6, CEMIP, DUSP19, ARHGAP27, A2ML1, DCTN1, C1RL, CLASP2, DRC8, BMP1,
CDC42EP2, CAB39L, CHRNA5, ASTL, CARS1, B4GALNT4, ANKRD44, ABCD1, EPB41L4B, COX20, BLVRB, ADAMTSL2, CEP126, COG8, BHLHE40, ANKRD2, CHLSN, EIF2S1, AGO1, DUSP5, CYB5R1, ERCC5, DIAPH1, CNOT8, CNPY4,
CARD9, BAG1, CWC27, AIRIM, KYAT1, ACSF2, CST9, ANKRD63, CDK14, ALDH3A2, ACTA2, SPINDOC, EPHA5, DAPK1, CENPM, CDIPT, COX7B, ALPL, ARL5C, ANKRD6, C2orf42, ARG2, AOC2, LINC02870, BATF2,
CBX4, CCDC7, ACIN1, C1RL-AS1, ACAD11, CAST, EIF4EBP3, APOBEC3F, CDK5RAP1, BRAP, TRIR, AKAP12, COL21A1, CHDH, CHCT1, CDK5RAP3, ATAD2B, DCLRE1B, ENC1, ANGPTL5, ARF1, CRELD2, CSTF2, C11orf86, CCDC87,
AGPAT2, ELF5, DUSP4, ATP7A, ADSS2, ABI1, ABHD5, CELF5, LIAT1, ANKRD18A, DEPP1, CIAO1, CEP44, CPEB3, ATN1, CNPY2, CDC20B, C14orf132, CX3CL1, EVC2, CBL, EIF2S3, DOCK1, DMRTA1, CRIM1,
ARHGEF1, COXFA4L3, CYB561D1, BRAF, C5orf15, ERICH5, C3orf36, ADA, CEACAM8, EIF4EBP1, EPHA2, CLEC14A, ALAD, AHSG, CYB5B, BACH2, FAM120A, ATF1, BCLAF1, ETHE1, DUSP18, COL12A1, CD82, OTULINL, ERCC4,
CD81, ACVR1, CDON, ASAP2, CIRBP, CCDC178, DRG2, ADAM23, CIMIP5, CCDC73, MIR1915HG, C21orf58, CORIN, ACTR3, CLPP, LINC02908, CXXC1, BCL11B, EPS8L2, C18orf54, ARID2, ATP1B1, ANKRD53, ACTRT3, BGN,
BBS10, GON7, DUSP7, AHCYL1, AXIN2, EXO1, DAD1, BARX2, CXCL5, EPM2A, EEIG2, CDT1, ALDH1B1, CCBE1, ELMO3, ATP5F1D, COG6, ACAP2, CLYBL, CDKN2B-AS1, CCDC83, ATP5MJ, COL11A1, DBN1, ARTN,
DNLZ, ACTC1, GPAT4, ATL2, CNPPD1, DDI2, ZFTRAF1, CMTM3, CTU1, CCDC85A, DLC1, AGMAT, CREB1, CALCRL, EOLA2, ARHGAP21, CMTM4, DNAH3, CRH, DTX4, PIERCE1, CLTB, CFLAR, ENY2, ACTR3B,
CYP3A7, ARHGEF39, CKAP4, BCAM, BTF3, ADAMTS8, CREBZF, CGB7, ERBB3, FAM117B, AFG3L2, BUB3, CLIP1, AMPD3, COL5A1, ASB9P1, CHD2, FAM117A, METTL26, PCOTH, DBIL5P, BNIP3, CLUL1, ATP6V1C1, BCS1L,
ADORA1, COA3, CYP51A1, DENND4A, LY6S-AS1, ARMC5, AJUBA, DCLK2, MIX23, EBF2, CD59, ABHD1, TEX55, ACER3, CDS2, CDC37, PKD1L1-AS1, AKAP5, COMMD6, CSNK1G2, CHRND, ATXN2L, ARPP19, APC, CCDC90B,
CNTD1, SPMIP4, ABHD18, EPHA4, BRD4, AVIL, CKLF-CMTM1, CATSPER4, ATP6V1D, AMACR, ANTXR2, CITED4, ALDOA, COX15, FAHD2A, CPT2, CSNK1G1, ARHGAP22, B3GALT6, AKR7A2, CHD1L, DUSP1, AASDHPPT, CNDP2, EXOSC2,
COL4A1, EHHADH, ANAPC5, ASCC3, ART4, AP5M1, CCP110, C6orf120, CCL8, ERMARD, CTSD, COL8A2, DCAF12, ADAM15, AP1S3, DNAJC11, CHMP4B, EGFLAM, EBF1, CHAC2, ARHGEF2, CASD1, CCDC124, EPHB1, EIF2S2,
CENPL, CDIN1, CDC42EP1, CLCN2, BRAT1, EPS8, CSTF3, AVPI1, CHST11, CAMLG, ENOX2, ADAMTS16, SNHG28, CEP120, ANXA5, CCNJ, CIROZ, FAM107A, EPAS1, ADM5, ARHGAP10, AGO2, ARHGAP19, ARPC1A, CFAP90,
CORO2B, CAGE1, DENND6B, BEST4, COQ5, ARL6, ARFRP1, CORO1C, ERCC6, DPH2, ADCY1, BANF1, C9orf40, ACAD10, MISO1, CHRM1, BPI, CDNF, DHRS4L1, COA1, ARIH2, EVPLL, ARSB, DCTN2, COG1,
CATIP, CDA, AQP3, COG5, ATP1B3, CLDN1, ATP5MG, BDKRB2, FADS1, DPF2, EPHB6, EP400, EPPIN, DENND4B, CCDC69, COL1A1, ATP6V0A4, DNAJC6, ATL3, ARHGEF3, DTWD2, CSHL1, ENOX1, ENO2, ELFN1,
ALKBH5, EXOSC8, ELMOD2, EFEMP2, ELP6, EIF1, ARPC5L, ERMN, CDRT15P3, ERP29, ANGPT1, ALDH9A1, BMPR1B, ATP2A1
